PMC2843003__F3
Homo sapiens, Harmonizome dataset PFOCR Pathway Figure Associations 2024

Epicardial-Myocardial Signaling Directing Coronary Vasculogenesis. (Pathway Figure Optical Character Recognition, )

Study: PMC2843003
Link: https://pfocr.wikipathways.org/figures/PMC2843003__F3.html
Set type: pathway
Association: protein-pathway associations extracted from figures in published literature
Measurement: association by literature curation

Genes (7):
- CTNNB1 (catenin beta 1)
- FGFR1 (fibroblast growth factor receptor 1)
- GATA4 (GATA binding protein 4)
- GLI2 (GLI family zinc finger 2)
- SHH (sonic hedgehog signaling molecule)
- SMO (smoothened, frizzled class receptor)
- WNT9B (Wnt family member 9B)
